Organism: Homo sapiens
Source: Harmonizome dataset CCLE Cell Line Gene Expression Profiles
Set type: cell line
Association: gene-cell line associations by differential expression of gene across cell lines
Measurement: gene expression by microarray

High expression (476):
SLC7A9, DGKD, HNF1A, LOC100505498, SLC61A1, AQP11, GNPDA1, FBXL19-AS1, CDK7, WWC1, B9D2, UBR4, DCAF12L1, DENND10P1, OR12D2, RNF126P1, PHETA1, HSF2BP, S100A3, ANKRD52, DNMT3L, SPDL1, C1QTNF12, CD2AP, ASPDH,
DRD4, ART5, PARP10, CSRP3, PSPN, RGS22, ARHGAP10, LACTB, NPC1, SQSTM1, FAS-AS1, ACADS, HYI, LRRC3, MX2, SLC36A1, HLA-E, NCBP3, GATB, CLDND2, ASMTL-AS1, SLC25A2, PARP12, SPACA6, HAPLN3,
XAF1, LOC100126784, POU5F1P4, STAT2, FIBCD1, MX1, ETV7, CPNE7, SDHAF2, GPT, AP5Z1, PLEKHA8P1, TMEM140, HOXC5, LAP3, DHX58, MYG1, ZBED10P, LOC100130548, ACBD3, MCRS1, BTN3A2, HCRT, SCN8A, TP53I13,
ADAMTS13, PDXK, PCED1B, BATF2, CABP7, HNRNPAB, CLDN14, DDO, MYRF, ITIH1, WNT3, DNPH1, IFIT5, EXOC3L1, LOC100507537, AKIP1, CDHR5, DES, PTPN1, GSTA1, COMMD5, MARCHF10, PSMB8, IVNS1ABP, PLA2G1B,
MYO15B, CFAP100, NEK6, NME7, PAGE5, DCLK2, PDZK1IP1, PML, DNAJC14, SCAND1, OASL, NPY4R, IFI35, PITPNM3, CIMAP1B, MSC, CTDNEP1, SSBP4, HELZ2, SDS, MATN4, IL34, TMEM102, LOC100130452, BAIAP2,
RTEL1, LINC00313, TYMSOS, GLTPD2, OPN4, MANBAL, LMAN2, PRODH2, SARDH, LINC00445, ATP6V1H, BRI3, GPR17, HDAC7, SNHG20, SUCLG2, SNX29, ENPP1, TAP1, ABCC6, FBXL9P, CTSO, TWF2, DPM3, SNTA1,
WDR81, CR1L, PACSIN1, IP6K1, PELI3, BLZF1, TMEM9, CFAP410, TMEM109, COX14, PFDN1, ARRDC1-AS1, SLC6A7, ATP5F1B, UBXN1, CASP16P, IGFN1, ANKRD1, HBM, SPECC1, TMEM35B, HLA-B, CMTR1, PAEP, LLGL1,
MIR22HG, HIBADH, NPLOC4, FAM50A, DIP2C-AS1, LOC339807, MED22, CIDEC, CDHR2, MAP4, KCND1, BRPF3, IFI44, PSD, UROC1, EPSTI1, ACTL7B, OCIAD2, CACNA1I, MRPL55, TCAP, INSL3, AGBL2, TMEM250, C10orf62,
TSPAN10, PRX, RNPEP, BTN3A3, GBP1P1, GPR45, GLYCTK, SHH, CTSD, TGFB2, SLC34A1, HOTAIR, PSORS1C3, C8G, LOC100132356, TEX11, ARFGAP1, WDR97, PRKAG1, IGLV1-40, LRRC45, SLC22A11, IFI44L, MAML1, SPNS1,
HLA-J, OPLAH, APOL1, SLC26A11, FBXW5, CEMP1, GP9, CRTC3, AMDHD2, TSPAN17, LOC100506571, MYO1E, HIGD1B, BBS4, GAPVD1, TARBP2, PARP14, HPR, TTC36, RGS14, TRIM56, SDCBP, PCDHA10, CRYL1, HS1BP3,
RHBDD3, ABCB8, TIGD5, ERLN, WBP2, HLA-C, PGLYRP1, ZNF622, IPPK, ZNF366, CES1P1, CXorf38, TRMO, ADCY6, CDH20, PLXDC2, SCO1, CFAP65, VNN1, MAFG, NMI, NEU1, ZNF76, UFSP1, CFH,
RDM1, ATP9B, OTULIN, RTP4, ROM1, LOC100505570, TPK1, DNAJB8, SSTR3, CYB5R1, AGER, ADGRG6, ISOC2, IFI27, TRIM21, EXOC3L4, DZIP1L, LOC155060, SMG5, TPSG1, ZFYVE27, NKX2-5, P2RY6, TMEM132A, UQCC4,
ZBED1, WDR27, FAM225A, TRIM25, MYL7, BTN3A1, ICOSLG, RSAD1, PRDX3, GADD45B, NPPB, INO80C, AQP7, SLC11A2, LRRC37B, DNAH1, CCER1, PROS1, PXDC1, IGLV9-49, RER1, HOXC4, UCK1, PLAA, SLC27A3,
KLHDC7A, IGFALS, CTSA, APOL2, GNS, C20orf144, TOLLIP, ATG2A, LOC100506870, ITGAX, FLJ32154, PINK1, SH3TC1, DLEC1, MAP3K14, TRIM42, TIPRL, RAB24, GJC2, IL7R, CHST13, COL19A1, WIPF3, RUFY1, LPIN2,
SPATC1, CLUH, SPACDR, VRTN, SLC39A11, RIDA, PFKFB2, VPS9D1, MTARC2, LIMA1, IRF7, VPS28, CEP164, EVC, NTPCR, MIR29C, NOS2, CARD11, EPO, ALAS2, SCAMP2, MXD3, CEACAM19, IL15RA, CMPK2,
IFNB1, CD99P1, EPDR1, CIB1, ARMC5, NUB1, PNPLA1, MARCO, TJAP1, OGFR, CCL26, SLC17A5, NFAM1, ATP1A2, BORCS6, TRIM6, POLM, PTDSS2, C1orf115, PSG3, SPR, LINC00487, CHST3, FABP2, PLCB3,
NEU2, TSSC4, IMPA1, LDHC, TRPM5, SIPA1, RNF151, PICK1, TRIM47, TCIRG1, SOX18, EIF2S2, FAM241B, KLHL4, IGF2R, RTL9, SLC6A5, NOL4L, INTS3, CIITA, PIGB, FPR1, DEAF1, TDRD7, ACTL9,
FUNDC1, BOK, KCNH3, CPA1, SLC22A6, TARS2, TMED6, NUDCD2, TMEM184A, TRIM68, NNMT, FAM170A, PDE6G, HPS6, DNAJC6, SLC5A9, GRM7, TUBA1B, LOC100130987, KIFC3, PGBDF, FAM151A, UBD, PKD2L1, H4C13,
LOC389332, REM1, WWC2-AS2, TBX18, DDX41, CCDC127, MAN2A2, BHMT2, HACD3, MOSPD1, ZFTRAF1, FSTL3, IL20RB, DDX23, HLA-A, B3GALT5, GAL3ST2, CAPN11, CCL5, MYH7B, KREMEN2, CHRNA10, PPY, NKPD1, HCCS,
QDPR

Low expression (568):
C10orf88, INHBC, MFSD8, WBP11, TUBGCP4, NUP54, SPG11, SNAPC3, TPP2, CH25H, B2M, PTPN11, LOC286149, LOC100507140, PRMT5-AS1, BRAF, RANBP6, DSCAM-AS1, CYP2C9, CNR2, LOC643072, LRRC52, PTPRA, DZANK1, NAV2-AS4,
DBT, ADAM21, TEX55, FLNB-AS1, RAB11B, RORC, PRSS3, EIF3L, MAN1A2, ZNF572, ATP2C1, BRD10, TRAV26-2, UBA5, RAD21-AS1, SLC35A3, CLCA4, IKZF5, TSBP1, DR1, ERP29, PUS7L, LZTR1, LOC100128164, OR1D2,
TUBGCP3, ZNF654, MTHFD2, OGN, SOCS4, KSR2, LOC100507616, FRRS1L, MANEAL, C17orf75, GDAP2, BAG4, LINC00293, ATP12A, PLD5, PIP, MAVS, PPHLN1, MCM8, DGKH, NT5C3B, AP5M1, IRF2BP1, SPRING1, STXBP3,
KIR2DS4, DNAJC5G, KRABD5, LONP2, MIR600HG, FBXL3, PPP4R3B, TASOR2, ARG2, SCYL2, DYNLT5, PAPOLA, KRT2, TAS2R38, SF3B1, TAS2R10, CREB1, PRR15L, MSI2, RMP64, ZNF146, ATF7IP, LOC729506, ABHD13, CDC14C,
IRAK4, AURKC, H1-0, MS4A2, CRMP1, LOC100507250, UNC5C, CCDC170, SEC22A, METAP2, SOX7, QTMAN, LYVE1, ZBTB16, GAR1, C1D, GTF2A1, MAGEA10, ST7L, SLC39A9, FAM182B, ZNF106, CD200, NCK1, ZNF529,
CHRM2, OR2K2, UHRF2, SOS2, RPL5, NSD3, SLX4IP, MRPL35, MATR3, MS4A3, NIN, RBM26, FKBP1A, PIAS1, HAUS2, SDHAF3, KATNBL1, LOC100652931, NT5C1B, NEDD1, C1orf56, HAUS3, SLC41A3, ATXN3, MLF2,
HELQ, CHD8, CRADD, FAM13A-AS1, MED13L, YLPM1, MIR9-1HG, LINC02145, LAMTOR3, HSCB, OTOGL, CSNK2A1, DNAJB7, KRABD1-AS1, PROSER1, PSME3, ASB14, CCDC39, DDX20, CEP57, CDS2, ZNF561, ZNF264, ZNF382, RNASE2,
SPDYA, GPR183, LOC284294, KYAT3, SUPT16H, LRRC39, BTBD7, CNOT3, OR1I1, ASXL2, MTNR1A, LOC100506122, KRTAP4-2, TRIM62, PEG3, SLC71A1, DNAH8, ATE1, GZF1, PHYHIPL, EXOC5, PER2, ICE2, ERMAP, USP34,
CCDC62, H2AC15, HNRNPUL1, CYP27B1, AOC2, DDX43, CAPN9, DICER1, TEX15, PPP1R12A, FLJ32790, CGA, TRMT6, LINC00488, SIKE1, POLR3B, OR1C1, OR5P2, PNOC, SSU72, ENTPD5, DMAC2L, SLC23A2, TTLL5, PPP1CC,
LOC284578, GNAS, KLHL28, STRN4, ZNF575, CTNNA3, ZCCHC17, EYA3, TRIR, SPAG5-AS1, ALG12, G3BP2, GABARAPL3, TNNI1, USP29, ZNF154, ALDH6A1, PAICS, DARS1, MLX, CCDC6, VCPKMT, NAA30, CDK17, TTC39B,
TXNL4B, USPL1, LRRN3, TIPARP-AS1, VTI1B, ZNF416, DNAL1, DHX8, SLC34A2, MFN1, GVINP1, KLHDC1, LHFPL5, SHROOM4, C20orf202, ZDHHC11, RFESD, ARID1A, CWC22, LOC400620, ARMC2, ATP6V1E2, TERT, SIGLEC6, TNP2,
DNAJC9-AS1, MORC1, NUP58, TTF1, CCNC, DDX17, SLC12A2, NR2C1, ERI3, CNFN, KMT2C, MAPK1, CC2D2A, CYSLTR2, ARPP21, ACRV1, ZNF547, PRICKLE3, NUDT4, FNDC5, BBS5, ENTPD3, SIRPD, ERC2-IT1, PMCHL1,
PRMT6, KRR1, SMIM2-AS1, TYRP1, SLC46A1, ZNF846, ATG2B, CSDE1, ZNF132, ATP2B2, TTTY12, DMTF1, GRHL3, CRAMP1, FCF1, MAMSTR, ANO4, CDKN1B, ACTL6A, SLAMF6, LMAN1, ERLIN1, POLR2B, CPSF2, ZBTB26,
FGFR1OP2, ZFY-AS1, UBXN11, SNCAIP, DBR1, CSMD3, KLHL3, UBOX5, TIA1, VPS35, TRAJ41, PPP4R3A, CCDC25, SPATA7, PLCD1, MPEG1, SYNPR, PPP1CB, LINC01618, U2SURP, XRN2, ASTE1, LOC100506860, CXCL1, SRP72,
TBCEL, CENPB, RALGAPA2, PRKCSH, STRAP, HCG22, PAK4, SLC25A17, GLRX5, IGFL2, SRPK1, MARCHF7, YTHDF2, DNAH3, PCGF1, SYCP3, PHETA2, GPCPD1, DLEU1, FKBP2, IGSF10, LIG4, PCA3, ZNF317, SLC9B1,
FAM43A, RBM11, ZSCAN32, MTMR8, NCF4, TRMT13, ZNF266, GLTP, RCL1, LNPEP, ZNF664, KAT6B, ZNF461, ADARB2-AS1, GPR82, RASD1, ZNF211, LRRC32, SMCO3, MEX3C, SEMA4G, NOA1, KCNU1, TMEM252, CPN1,
CEP68, ABCC13, NAA16, ETNK1, ART3, GINS4, HNRNPR, OR2B2, CLCC1, PRDM13, NXPH2, ATXN2, TRAT1, GIMAP4, POC1B, KRTAP4-4, C1orf210, MBIP, NIPSNAP3B, CBLN1, PITPNC1, LINC00307, RSPO4, RPAP2, CYP26A1,
ZNF644, TASP1, KRT6B, TRAJ28, COPS4, OXGR1, MDN1, RING1, KCNK17, FOXRED2, BEAN1, ROCK2, GGACT, TCL1B, KCNAB1, CDAN1, COX11, TEX12, ADGRG3, NHLH1, LOC388942, ITM2A, SENP2, HSH2D, ZNF436,
PIK3C2G, ZMYM4, C1orf162, MS4A6A, RETREG3, PLK4, ARMC8, NME9, CTDSPL2, CPB1, TEX47, REL, INPP5B, LOC100507194, R3HDM1, USP5, SPRR1B, COLQ, RAP2A, PTPN2, MICOS10, LOC113230, FAM209A, MAPKAPK5, DRAM2,
THOC5, MAPK1IP1L, TMEM260, MCM3AP-AS1, GH1, CENPT, RLIG1, SENP5, ZNF19, PITPNB, MPHOSPH9, SRSF5, CCR3, PRPF39, MRPL30, RNGTT, PPP2R2D, TCF12, ZNF134, HERC3, LOC100507330, BBOF1, GTPBP8, ZCCHC12, SCARA5,
GYS1, ZC2HC1B, USP10, SPRR2A, SNAP29, ZHX2, BDH1, FAM149B1, PMCH, IRF3, PAPOLB, CDC42, CNGA3, LOC143188, PSMF1, AGTR1, RLF, SEPTIN2, LOC441025, GSTCD, EOMES, LIN52, IRX4, RIBC2, USP24,
ANP32A-IT1, KAT8, AK4, DNAJC10, ADAMDEC1, RPGR, C2orf80, CSNK1A1P1, FBXO41, CHODL, BCAS2, LPAL2, SULT1B1, WARS2, RASA2, CNOT1, SNX32, ARMCX4, RNF133, NDUFA9, SMARCB1, LINC00520, MTMR7, ATP5IF1, RFC5,
MORC2-AS1, POLR3F, GKN2, MAP3K20-AS1, KIF5A, PLK1, TERF2, TCN1, LOC100130264, PRMT5, SNORC, EIF5, SIAH1, ZNF567, CLK1, SRFBP1, MGARP, PCGF3

Set: SKRC20
cell line derived from kidney (Cancer Cell Line Encyclopedia)
